Organism: Homo sapiens
Source: ChEA3 tissue library, upper GI
Content: genes co-expressed with the factor in samples of this tissue

Co-expressed genes (300):
HSD17B2, NAV3, FABP5P10, KCNE4, OTOG, RP11-93K22.1, NMNAT1P1, RPS3AP30, RP11-326E7.1, AP002962.1, ASB3, USP8P1, LPO, FABP5P1, LILRB4, EPDR1, SKP1P1, SLC35E3, C15orf40, ZNF37BP, SPHAR, TTC33, RPL23AP83, AC138517.4, TRAPPC3L,
NXPE3, PDCD6IPP2, ABRAXAS1, ZNF333, EID2B, ENO4, DIRAS3, H3C9P, OPCML, ZNF544, COMMD6, PUS7L, HAVCR2, RP1-309K20.6, P2RX5-TAX1BP3, RP11-266I3.1, SALL1, ZBTB8B, CTC-539A10.7, ASRGL1, ACTR10, FBXO15, CFAP69, IGHVII-30-43, ZNF480,
FAM221A, SRP14, ZNF154, RP11-795F19.5, ZNF716, TUBA8, SMAD5, IL12RB1, LYPD4, AC073333.1, JPH1, HCAR1, ZNF844, GPSM3, CDH18, WDPCP, OPRD1, DAPK2, C1orf216, TBC1D29P, MMACHC, MCF2L2, HMGB1P39, RAD9B, ZNF385D,
NIT2, ZNF785, S100PBP, ZNF843, LGSN, ZSCAN10, HPS4, CNTNAP3B, SLC12A8, PCDHA4, LEF1, PPM1D, CLN5, MPV17L, GNAI1, DBT, AL645728.1, MEFV, ZNF774, GYG2P1, KLF17, HINFP, CCL2, RP11-397P13.7, ATP8B3,
LRRC49, ZNF791, SV2B, ZNF8, TTC7B, GFI1B, SLC6A17, ASIC1, ZKSCAN3, FRRS1L, TRIM73, SCML4, IKZF3, ZNF556, REL, LIN28B, LMNTD1, CTD-2521M24.4, LYARP1, FLRT1, REXO1L1P, CCDC122, ZNF611, RBM7, AP4S1,
CIBAR1, CLN3, ZNF568, TCEANC, CYP46A1, TMEM212, CCDC144A, C2CD3, RPLP0P2, CCDC180, GRM6, HTRA4, ADAMTSL3, TNFRSF9, HLA-DQA1, ART4, FZD1, P2RX3, GABPB2, KLRD1, OPRM1, MGAT4C, SAG, RNF175, RP11-1348G14.1,
AC131263.1, RP11-580J4.1, CCDC169, SKA1, TNFRSF13C, USP49, PWWP3B, AL023875.1, RGPD5, ZNF83, ZNF383, CNIH3, RYR3, RP1-274L7.4, LINC00674, SYNPO2L, F2RL2, ZNF382, ADAM29, MAGI2, SLC11A1, TRIM72, CFAP54, GRAMD4P3, RNFT2,
RNFT1, RP11-570J4.2, KYNU, DMAC2L, TMEM218, RPS4XP16, SCLY, CPT1C, SLC16A10, PIGX, TMEM45A, USHBP1, PIGL, SLC35D4, TMC2, ABCB9, SPTLC3, ZNF765, HTN1, ATP1A4, NANOG, UIMC1, XKR9, SEC22A, FAM111B,
LEPROTL1, SRD5A1, SLC27A5, KCNV1, LUC7L3, MRNIP, PARP15, MMS22L, CYB561A3, DDHD1, SLC9A9, TPH2, METTL4, CACNG8, MRPL51, DOC2A, INSC, FSIP2, ZNF681, TTC21B, LRRC37A16P, PHACTR3, MAB21L3, RP11-286N22.8, SMCO1,
PLPPR4, MRE11, TTLL10, AC007040.11, ZNF17, RP11-211G3.2, MYO9A, OR11A1, RPS4XP5, KCTD18, ZNF439, PRDM7, ASTN2, RAB21, AMD1P4, TCEAL7, ALG6, AF111168.1, DHFR2, TRIM13, SFMBT1, RP11-151H2.3, YTHDC1, MRPL22, CT45A8,
MRPS25, RP11-644F5.10, BEX3, WHAMMP3, RPS20, VWC2, STPG1, SEMA3E, ERCC4, CKS1BP7, SCIMP, ZNF546, NPIPB15, CNKSR3, TP53, RPS15, KIR3DX1, PRR27, ZNF518B, CFAP107, RP11-231N9.1, SSTR2, UNC13C, SCAND2P, KANSL1L,
SRARP, ZNF835, LRRC69, ZCCHC18, RABAC1, RP11-749H20.3, FAM47DP, XAF1, RP11-307N16.6, TFPI, TCAF2, GBP4, NUDT9, ZNF714, AL354822.1, CD6, ADAM32, ZNF284, C12orf56, SERTAD4BP, GNRHR2, TGIF1, AP4M1, MTUS2, OPHN1

Transcription factor: ZNF766 (zinc finger protein 766)
